Organism: Rattus norvegicus
Source: Gene Ontology annotations
Aspect: molecular function
Evidence codes: IDA direct assay; IEA electronic annotation; ISO sequence orthology

Genes annotated directly (3):
- Rbp7 (retinol binding protein 7): enables, IEA; ISO
- Ptgds (prostaglandin D2 synthase): enables, IDA PMID:9188476; IEA; ISO
- Rbp4 (retinol binding protein 4): enables, IEA

Further genes annotated to more specific terms (31):
- Abca4 (ATP binding cassette subfamily A member 4)
- Adh4 (alcohol dehydrogenase 4 (class II), pi polypeptide)
- Adh7 (alcohol dehydrogenase 7 (class IV), mu or sigma polypeptide)
- Akr1b10 (aldo-keto reductase family 1 member B10)
- Akr1b15 (aldo-keto reductase family 1 member B15)
- Aldh1a2 (aldehyde dehydrogenase 1 family, member A2)
- Crabp1 (cellular retinoic acid binding protein 1)
- Crabp2 (cellular retinoic acid binding protein 2)
- Cyp26a1 (cytochrome P450, family 26, subfamily a, polypeptide 1)
- Cyp26b1 (cytochrome P450, family 26, subfamily b, polypeptide 1)
- Cyp26c1 (cytochrome P450, family 26, subfamily C, polypeptide 1)
- Cyp2w1 (cytochrome P450, family 2, subfamily w, polypeptide 1)
- Fabp5 (fatty acid binding protein 5)
- Igf2r (insulin-like growth factor 2 receptor)
- Lcn12 (lipocalin 12)
- Lrat (lecithin retinol acyltransferase)
- Nr2f2 (nuclear receptor subfamily 2, group F, member 2)
- Opn3 (opsin 3)
- Opn4 (opsin 4)
- Opn5 (opsin 5)
- Rara (retinoic acid receptor, alpha)
- Rbp1 (retinol binding protein 1)
- Rbp2 (retinol binding protein 2)
- Rbp3 (retinol binding protein 3)
- Rho (rhodopsin)
- Rlbp1 (retinaldehyde binding protein 1)
- Rxra
- Serpina5 (serpin family A member 5)
- Ugt1a1 (UDP glucuronosyltransferase family 1 member A1)
- Ugt1a2 (UDP glucuronosyltransferase 1 family, polypeptide A2)
- Ugt1a9 (UDP glucuronosyltransferase family 1 member A9)

GO term: retinoid binding
Binding to a retinoid, a class of isoprenoids that contain or are derived from four prenyl groups linked head-to-tail. Retinoids include retinol and retinal and structurally similar natural derivatives or synthetic compounds, but need not have vitamin A activity.
Identifier: GO:0005501
Parent terms: is a isoprenoid binding
Child terms with annotated genes: retinoic acid binding (17); retinal binding (11); retinol binding (8)
